Organism: Rattus norvegicus
Source: Rat Genome Database disease ontology annotations
Evidence codes: ISO sequence orthology

Genes annotated directly (1):
- Alg11 (ALG11, alpha-1,2-mannosyltransferase): ISO from OMIM; ISO from ClinVar PMID:25741868

Disease: congenital disorder of glycosylation Ip
A congenital disorder of glycosylation I that is characterized by facial dysmorphism (microcephaly, high forehead, low posterior hairline, strabismus), hypotonia, failure to thrive, intractable seizures, developmental delay, persistent vomiting and gastric bleeding and has material basis in homozygous or compound heterozygous mutation in the ALG11 gene on chromosome 13q14.
Identifier: DOID:0080567
Synonyms: ALG11-congenital disorder of glycosylation; CDG1P; congenital disorder of glycosylation 1p; congenital disorder of glycosylation, type 1P; congenital disorder of glycosylation, type Ip
Parent terms: is a congenital disorder of glycosylation type I; is a autosomal recessive disease
